# asymmetric, glutamatergic, excitatory synapse

Organism: Homo sapiens
Source: Gene Ontology annotations
Aspect: cellular component
Evidence codes: IEA electronic annotation; ISS sequence or structural similarity; TAS traceable author statement

A neuron to neuron synapse with a postsynaptic density, that uses glutamate as a neurotransmitter and whose activity results in excitatory postsynaptic potentials.

Genes annotated directly (5):
- NLGN1 (neuroligin 1): located in, TAS PMID:21838267
- NLGN3 (neuroligin 3): located in, TAS PMID:21838267
- NLGN4X (neuroligin 4 X-linked): located in, TAS PMID:21838267
- NLGN4Y (neuroligin 4 Y-linked): located in, TAS PMID:21838267
- SHISA6 (shisa family member 6): located in, ISS; IEA

Shown not to apply (1):
- SHISA7 (shisa family member 7): located in, ISS

Further genes annotated to more specific terms (12):
- ADGRB3 (adhesion G protein-coupled receptor B3)
- C1QL1 (complement C1q like 1)
- C1QL2 (complement C1q like 2)
- CHD4 (chromodomain helicase DNA binding protein 4)
- GRID2IP (Grid2 interacting protein)
- GRN (granulin precursor)
- ITGB1 (integrin subunit beta 1)
- PLXNA4 (plexin A4)
- PLXNC1 (plexin C1)
- SORT1 (sortilin 1)
- TMEM240 (transmembrane protein 240)
- YWHAH (tyrosine 3-monooxygenase/tryptophan 5-monooxygenase activation protein eta)

Identifier: GO:0098985
Parent terms: is a asymmetric synapse; is a excitatory synapse; is a glutamatergic synapse
Child terms with annotated genes: cerebellar granule cell to Purkinje cell synapse (3); cerebellar climbing fiber to Purkinje cell synapse (9)
